Organism: Rattus norvegicus
Source: Gene Ontology annotations
Aspect: biological process
Evidence codes: IDA direct assay; IEP expression pattern

Genes annotated directly (2):
- Serpina1 (serpin family A member 1): involved in, IDA PMID:12122574
- Cyss (cystatin S): involved in, IEP PMID:8374010

Further genes annotated to more specific terms (2):
- Bad (BCL2-associated agonist of cell death)
- Mt1a (metallothionein 1a)

GO term: response to chromate
Any process that results in a change in state or activity of a cell or an organism (in terms of movement, secretion, enzyme production, gene expression, etc.) as a result of a chromate stimulus.
Identifier: GO:0046687
Parent terms: is a response to oxygen-containing compound
Child terms with annotated genes: cellular response to chromate (2)
